FNR iModulon
Vibrio natriegens ATCC 14048, iModulonDB, dataset precise104

Function: Fumarate and nitrate reduction
Category: Energy metabolism
Method: independent component analysis of an RNA expression compendium
Expression variance explained: 6.69%

Member genes:
- PN96_RS23165: universal stress protein [Signal transduction mechanisms]
- PN96_RS04080: transcriptional regulator [Amino acid transport and metabolism]
- PN96_RS01830: helix-turn-helix domain-containing protein [Transcription]
- PN96_RS01985: aquaporin [Intracellular trafficking, secretion, and vesicular transport]
- PN96_RS02440: SulP family inorganic anion transporter [Intracellular trafficking, secretion, and vesicular transport]
- sixA (PN96_RS02865): phosphohistidine phosphatase SixA [Signal transduction mechanisms]
- PN96_RS03240: SDR family oxidoreductase [Lipid transport and metabolism]
- PN96_RS03405: MgtC/SapB family protein [Function unknown]
- ptsG (PN96_RS03605): PTS glucose transporter subunit IIBC [Carbohydrate transport and metabolism]
- pyk (PN96_RS03630): pyruvate kinase [Carbohydrate transport and metabolism]
- Mlc (PN96_RS03635): ROK family protein [Carbohydrate transport and metabolism]
- PN96_RS04830: Gfo/Idh/MocA family oxidoreductase [Function unknown]
- PN96_RS05375: hypothetical protein
- yccX (PN96_RS05555): acylphosphatase [Energy production and conversion]
- PN96_RS06080: fructosamine kinase family protein [Carbohydrate transport and metabolism]
- PN96_RS06430: PAS factor family protein [Function unknown]
- PN96_RS07405: DASS family sodium-coupled anion symporter [Inorganic ion transport and metabolism]
- PN96_RS07455: cyclic nucleotide-binding domain-containing protein [Signal transduction mechanisms]
- PN96_RS07460: response regulator [Signal transduction mechanisms]
- TfoX (PN96_RS07470): TfoX/Sxy family DNA transformation protein [Transcription]
- PsrA (PN96_RS07525): TetR family transcriptional regulator [Transcription]
- PN96_RS07795: alpha-galactosidase [Carbohydrate transport and metabolism]
- PN96_RS08910: hypothetical protein
- PN96_RS09185: hemolysin family protein [Inorganic ion transport and metabolism]
- nagE (PN96_RS09475): N-acetylglucosamine-specific PTS transporter subunit IIBC [Carbohydrate transport and metabolism]
- PN96_RS09555: CBS domain-containing protein [Signal transduction mechanisms]
- PN96_RS09560: P-II family nitrogen regulator [Transcription]
- PN96_RS09565: DUF1538 domain-containing protein [Function unknown]
- PN96_RS09570: DUF1538 domain-containing protein [Function unknown]
- PN96_RS09610: multidrug transporter [Function unknown]
- PN96_RS10025: zinc ribbon-containing protein [Translation, ribosomal structure and biogenesis]
- frsA (PN96_RS10280): esterase FrsA [Function unknown]
- PN96_RS10455: helix-turn-helix domain-containing protein [Transcription]
- PN96_RS10720: CBS domain-containing protein [Function unknown]
- raiA (PN96_RS10925): ribosome-associated translation inhibitor RaiA [Translation, ribosomal structure and biogenesis]
- PN96_RS10995: carbon starvation protein A [Signal transduction mechanisms]
- uspA (PN96_RS13185): universal stress protein UspA [Signal transduction mechanisms]
- PN96_RS13445: hypothetical protein
- PN96_RS13625: Bcr/CflA family multidrug efflux MFS transporter [Amino acid transport and metabolism]
- PN96_RS14160: hypothetical protein
- dcuA (PN96_RS14470): anaerobic C4-dicarboxylate transporter [Function unknown]
- aspA (PN96_RS14475): aspartate ammonia-lyase [Amino acid transport and metabolism]
- frdC (PN96_RS14575): fumarate reductase subunit FrdC [Energy production and conversion]
- PN96_RS14580: succinate dehydrogenase/fumarate reductase iron-sulfur subunit [Energy production and conversion]
- frdA (PN96_RS14585): fumarate reductase (quinol) flavoprotein subunit [Energy production and conversion]
- PN96_RS14645: SLC13 family permease [Inorganic ion transport and metabolism]
- deoD (PN96_RS15460): purine-nucleoside phosphorylase [Nucleotide transport and metabolism]
- nhaD (PN96_RS16655): sodium:proton antiporter NhaD [Inorganic ion transport and metabolism]
- PN96_RS17545: elongation factor G [Translation, ribosomal structure and biogenesis]
- PN96_RS17985: YdcH family protein [Function unknown]
- PN96_RS19710: PRD domain-containing protein [Transcription]
- PN96_RS20625: anaerobic C4-dicarboxylate transporter [Function unknown]
- PN96_RS21045: ATP-dependent endonuclease [Replication, recombination and repair]
- PN96_RS21110: HAD-IA family hydrolase [Function unknown]
- PN96_RS21160: amino acid ABC transporter ATP-binding protein [Amino acid transport and metabolism]
- PN96_RS21810: bifunctional diguanylate cyclase/phosphodiesterase [Signal transduction mechanisms]
- PN96_RS22535: LysR family transcriptional regulator [Transcription]
- trpB (PN96_RS22760): tryptophan synthase subunit beta [Amino acid transport and metabolism]
- PN96_RS23615: two-component system response regulator [Signal transduction mechanisms]
